Set: MYCBP2-AS1
Species: Homo sapiens
Database: Enrichr library lncHUB lncRNA Co-Expression
Set type: genes whose expression correlates most with the named gene across public RNA-seq samples
Resource: https://amp.pharm.mssm.edu/lnchub/

Genes (100):
- AGO3 (argonaute RISC catalytic component 3)
- AKAP11 (A-kinase anchoring protein 11)
- ALG11 (ALG11 alpha-1,2-mannosyltransferase)
- ANKHD1 (ankyrin repeat and KH domain containing 1)
- ANKRD12 (ankyrin repeat domain 12)
- ANKRD17 (ankyrin repeat domain 17)
- ANKRD44 (ankyrin repeat domain 44)
- ARID1B (AT-rich interaction domain 1B)
- ARID4A (AT-rich interaction domain 4A)
- ASB14 (ankyrin repeat and SOCS box containing 14)
- ASH1L (ASH1 like histone lysine methyltransferase)
- ASXL2 (ASXL transcriptional regulator 2)
- ATAD2B (ATPase family AAA domain containing 2B)
- ATG2B (autophagy related 2B)
- ATRX (ATRX chromatin remodeler)
- BAZ2B (bromodomain adjacent to zinc finger domain 2B)
- BDP1 (BDP1 general transcription factor IIIB subunit)
- BIRC6 (baculoviral IAP repeat containing 6)
- BLTP1 (bridge-like lipid transfer protein family member 1)
- BOD1L1 (biorientation of chromosomes in cell division 1 like 1)
- BPTF (bromodomain PHD finger transcription factor)
- BRD10 (bromodomain containing 10)
- BTAF1 (B-TFIID TATA-box binding protein associated factor 1)
- CBL (Cbl proto-oncogene)
- CEP350 (centrosomal protein 350)
- CHD9 (chromodomain helicase DNA binding protein 9)
- CREB1 (cAMP responsive element binding protein 1)
- DENND4A (DENN domain containing 4A)
- DICER1 (dicer 1, ribonuclease III)
- DPP8 (dipeptidyl peptidase 8)
- EP300 (EP300 lysine acetyltransferase)
- ERCC6L2 (ERCC excision repair 6 like 2)
- GAPVD1 (GTPase activating protein and VPS9 domains 1)
- GPATCH2L (G-patch domain containing 2 like)
- GPATCH8 (G-patch domain containing 8)
- HEATR5B (HEAT repeat containing 5B)
- HELZ (helicase with zinc finger)
- HERC1 (HECT and RLD domain containing E3 ubiquitin protein ligase family member 1)
- INO80D (INO80 complex subunit D)
- JMJD1C (jumonji domain containing 1C)
- KIAA0586 (KIAA0586)
- KMT2A (lysine methyltransferase 2A)
- KMT2C (lysine methyltransferase 2C)
- KMT2D (lysine methyltransferase 2D)
- LATS1 (large tumor suppressor kinase 1)
- LTN1 (listerin E3 ubiquitin protein ligase 1)
- MACF1 (microtubule actin crosslinking factor 1)
- MGA (MAX dimerization protein MGA)
- MYCBP2 (MYC binding protein 2)
- NCOR1 (nuclear receptor corepressor 1)
- NIN (ninein)
- NIPBL (NIPBL cohesin loading factor)
- NPAT (nuclear protein, coactivator of histone transcription)
- PBRM1 (polybromo 1)
- PCNX1 (pecanex 1)
- PHIP (PHIP subunit of CUL4-Ring ligase complex)
- PIKFYVE (phosphoinositide kinase, FYVE-type zinc finger containing)
- PKD2L2 (polycystin 2 like 2, transient receptor potential cation channel)
- PRDM10 (PR/SET domain 10)
- RAPGEF6 (Rap guanine nucleotide exchange factor 6)
- RC3H1 (ring finger and CCCH-type domains 1)
- RC3H2 (ring finger and CCCH-type domains 2)
- RFX7 (regulatory factor X7)
- RNF111 (ring finger protein 111)
- ROCK1 (Rho associated coiled-coil containing protein kinase 1)
- SCAF11 (SR-related CTD associated factor 11)
- SETD2 (SET domain containing 2, histone lysine methyltransferase)
- SETX (senataxin)
- SHPRH (SNF2 histone linker PHD RING helicase)
- SMCHD1 (structural maintenance of chromosomes flexible hinge domain containing 1)
- SMG1 (SMG1 nonsense mediated mRNA decay associated PI3K related kinase)
- SON (SON DNA and RNA binding protein)
- SPEN (spen family transcriptional repressor)
- SPG11 (SPG11 vesicle trafficking associated, spatacsin)
- STX17 (syntaxin 17)
- TAF1L (TATA-box binding protein associated factor 1 like)
- TET2 (tet methylcytosine dioxygenase 2)
- TMPPE (transmembrane protein with metallophosphoesterase domain)
- TNRC6B (trinucleotide repeat containing adaptor 6B)
- TRAPPC10 (trafficking protein particle complex subunit 10)
- TRIP12 (thyroid hormone receptor interactor 12)
- TSSK4 (testis specific serine kinase 4)
- TTBK2 (tau tubulin kinase 2)
- UBR4 (ubiquitin protein ligase E3 component n-recognin 4)
- USF3 (upstream transcription factor family member 3)
- USP24 (ubiquitin specific peptidase 24)
- USP34 (ubiquitin specific peptidase 34)
- VPS13B (vacuolar protein sorting 13 homolog B)
- VPS13C (vacuolar protein sorting 13 homolog C)
- WDFY2 (WD repeat and FYVE domain containing 2)
- XRN1 (5'-3' exoribonuclease 1)
- YLPM1 (YLP motif containing 1)
- ZC3HAV1 (zinc finger CCCH-type containing, antiviral 1)
- ZFP91-CNTF (ZFP91-CNTF readthrough (NMD candidate))
- ZNF292 (zinc finger protein 292)
- ZNF573 (zinc finger protein 573)
- ZNF609 (zinc finger protein 609)
- ZNF81 (zinc finger protein 81)
- ZNF852 (zinc finger protein 852)
- ZZEF1 (zinc finger ZZ-type and EF-hand domain containing 1)
